Organism: Caenorhabditis elegans
Source: Alliance of Genome Resources curated wild-type expression
Further genes annotated only to more specific terms: 1115

Genes expressed here (82):
- arl-13 (ADP-ribosylation factor-like protein 13B): (Nematoda Life Stage, in situ reporter) PMID:20231383
- asic-2 (Degenerin-like protein asic-2): (Nematoda Life Stage, in situ reporter) PMID:22683808
- bbs-1 (BBSome complex member BBS1): (Nematoda Life Stage, in situ reporter) PMID:22683808
- bbs-2 (BBSome complex member bbs-2): (Nematoda Life Stage, in situ reporter) PMID:22683808
- bbs-5 (BBSome complex member bbs-5): (Nematoda Life Stage, in situ reporter) PMID:22683808
- bbs-8 (Tetratricopeptide repeat protein 8): (Nematoda Life Stage, in situ reporter) PMID:22683808
- cah-1 (Alpha-carbonic anhydrase domain-containing protein;Putative carbonic anhydrase-like protein 1): (Nematoda Life Stage, in situ reporter) PMID:21435556
- ccdc-149 (Coiled-coil domain-containing protein 149): (Nematoda Life Stage, in situ reporter) PMID:27930654
- cfap-36 (Cilia- and flagella-associated protein 36): (Nematoda Life Stage, in situ reporter) PMID:27930654
- che-11 (WD_REPEATS_REGION domain-containing protein): (Nematoda Life Stage, in situ reporter) PMID:22683808
- che-13 (Intraflagellar transport protein che-13): (Nematoda Life Stage, in situ reporter) PMID:22683808
- che-2 (WD_REPEATS_REGION domain-containing protein): (Nematoda Life Stage, in situ reporter) PMID:22683808
- daf-19 (RFX-like transcription factor daf-19): (Nematoda Life Stage, immunohistochemistry) PMID:18843046
- daf-2 (Insulin-like receptor subunit beta;Protein kinase domain-containing protein;receptor protein-tyrosine kinase): (Nematoda Life Stage, expression assay) PMID:36284093; (all stages Ce, expression assay) PMID:36284093
- dlc-1 (Dynein light chain 1, cytoplasmic): (Nematoda Life Stage, in situ reporter) PMID:25778918
- dli-1 (Dynein light intermediate chain): (Nematoda Life Stage, in situ reporter) PMID:25778918
- dyci-1 (WD_REPEATS_REGION domain-containing protein): (Nematoda Life Stage, in situ reporter) PMID:25778918
- dyf-11 (TRAF3-interacting protein 1): (Nematoda Life Stage, in situ reporter) PMID:22683808; (Nematoda Life Stage, in situ reporter) PMID:18173744
- dyf-13 (Intraflagellar transport protein 56 homolog): (Nematoda Life Stage, in situ reporter) PMID:22683808
- dyf-19 (Fas-binding factor 1 C-terminal domain-containing protein): (Nematoda Life Stage, in situ reporter) PMID:24231678
- dyf-2 (WD repeat-containing protein dyf-2): (Nematoda Life Stage, in situ reporter) PMID:22683808
- dyf-3 (Clusterin-associated protein 1 homolog): (Nematoda Life Stage, in situ reporter) PMID:22683808
- dyf-5 (Serine/threonine-protein kinase dyf-5): (Nematoda Life Stage, in situ reporter) PMID:22683808
- dylt-3 (DYnein Light chain (Tctex type)): (Nematoda Life Stage, in situ reporter) PMID:25778918
- elmd-1 (ELMO domain-containing protein;ELMO domain-containing protein C56G7.3): (Nematoda Life Stage, in situ reporter) PMID:37208194
- famh-161 (Protein fam-161): (Nematoda Life Stage, in situ reporter) PMID:27930654
- fkh-8 (Forkhead box protein pes-1): (newly molted young adult hermaphrodite Ce, in situ reporter) PMID:37449480; (embryo Ce, in situ reporter) PMID:37449480
- gasr-8 (uncharacterized protein): (Nematoda Life Stage, in situ reporter) PMID:22683808
- ift-139 (Tetratricopeptide repeat protein 21 homolog): (Nematoda Life Stage, in situ reporter) PMID:28479320; (Nematoda Life Stage, in situ reporter) PMID:22683808
- ift-20 (Intraflagellar transport protein 20 homolog): (Nematoda Life Stage, in situ reporter) PMID:22683808
- ift-43 (Intraflagellar transport protein 43 homolog): (Nematoda Life Stage, in situ reporter) PMID:28479320
- K04F10.2 (Protein KATNIP homolog): (Nematoda Life Stage, in situ reporter) PMID:26714646
- kap-1 (Kinesin-associated protein): (Nematoda Life Stage, in situ reporter) PMID:19924784
- klp-20 (Kinesin-like protein klp-20): (Nematoda Life Stage, expression assay) PMID:28479320
- lis-1 (Lissencephaly-1 homolog): (Nematoda Life Stage, in situ reporter) PMID:25778918
- maph-9 (Protein maph-9): (Nematoda Life Stage, in situ reporter) PMID:27930654
- mapk-15 (Mitogen-activated protein kinase 15): (Nematoda Life Stage, in situ reporter) PMID:29021280
- mctp-1 (C2 domain-containing protein): (Nematoda Life Stage, in situ reporter) PMID:32650044
- mei-1 (Meiotic spindle formation protein mei-1): (Nematoda Life Stage, in situ reporter) PMID:26714646
- mks-1 (MecKel-Gruber Syndrome (MKS) homolog): (Nematoda Life Stage, in situ reporter) PMID:18337471; (Nematoda Life Stage, in situ reporter) PMID:19208769; 1 more
- mks-3 (Meckelin): (Nematoda Life Stage, in situ reporter) PMID:22683808
- mks-5 (Protein fantom): (Nematoda Life Stage, in situ reporter) PMID:21689635
- mksr-1 (B9 domain-containing protein 1): (Nematoda Life Stage, in situ reporter) PMID:22683808; (Nematoda Life Stage, in situ reporter) PMID:18337471; 1 more
- mksr-2 (B9 domain-containing protein 2): (Nematoda Life Stage, in situ reporter) PMID:18337471; (Nematoda Life Stage, in situ reporter) PMID:19208769; 1 more
- nekl-4 (Serine/threonine-protein kinase D1044.8): (Nematoda Life Stage, in situ reporter) PMID:33064774; (Nematoda Life Stage, expression assay) PMID:33064774
- nhr-194 (pseudo): (Nematoda Life Stage, in situ reporter) PMID:22683808
- nhr-219 (Nuclear Hormone Receptor family): (Nematoda Life Stage, in situ reporter) PMID:22683808
- nhr-258 (Nuclear Hormone Receptor family): (Nematoda Life Stage, in situ reporter) PMID:22683808
- nhr-4 (Nuclear hormone receptor family member nhr-4): (Nematoda Life Stage, in situ reporter) PMID:22683808
- nhr-44 (Nuclear hormone receptor family member nhr-44): (Nematoda Life Stage, in situ reporter) PMID:22683808
- nphp-1 (Nephrocystin-1-like protein): (Nematoda Life Stage, in situ reporter) PMID:22683808
- nphp-2 (ANK_REP_REGION domain-containing protein): (Nematoda Life Stage, in situ reporter) PMID:22393243
- nphp-4 (uncharacterized protein): (Nematoda Life Stage, in situ reporter) PMID:22683808
- nud-1 (Nuclear migration protein nudC): (Nematoda Life Stage, in situ reporter) PMID:22683808
- odr-4 (Odorant response abnormal protein 4): (Nematoda Life Stage, in situ reporter) PMID:22683808
- osm-1 (Intraflagellar transport protein osm-1): (Nematoda Life Stage, in situ reporter) PMID:22683808
- osm-12 (BBSome complex member bbs-7): (Nematoda Life Stage, in situ reporter) PMID:22683808
- osm-3 (Osmotic avoidance abnormal protein 3): (Nematoda Life Stage, in situ reporter) PMID:19924784; (Nematoda Life Stage, expression assay) PMID:28479320
- osm-5 (Intraflagellar transport protein 88 homolog): (Nematoda Life Stage, in situ reporter) PMID:22683808
- osm-6 (Intraflagellar transport protein 52 C-terminal domain-containing protein): (Nematoda Life Stage, in situ reporter) PMID:22683808
- osta-1 (Organic solute transporter alpha-like protein 1): (Nematoda Life Stage, in situ reporter) PMID:23482491
- osta-2 (Organic solute transporter alpha-like protein 2): (Nematoda Life Stage, in situ reporter) PMID:23482491
- osta-3 (Organic solute transporter alpha-like protein 3): (Nematoda Life Stage, in situ reporter) PMID:23482491
- pcdr-1 (Melatonin receptor pdcr-1): (Nematoda Life Stage, in situ reporter) PMID:30692178
- peli-1 (Protein pellino): (Nematoda Life Stage, in situ reporter) PMID:21908398
- pes-1 (Forkhead box protein pes-1): (Nematoda Life Stage, in situ reporter) PMID:22683808
- rab-28 (Ras-related protein Rab-28): (Nematoda Life Stage, in situ reporter) PMID:27930654
- rpi-1 (Protein rpi-1): (Nematoda Life Stage, in situ reporter) PMID:27930654
- talp-3 (TALPid3 (TALPID3) functional homolog): (Nematoda Life Stage, in situ reporter) PMID:32366837
- tmem-107 (Transmembrane protein 107): (Nematoda Life Stage, in situ reporter) PMID:26595381
- tmem-138 (Transmembrane protein 138): (Nematoda Life Stage, in situ reporter) PMID:26392567
- tmem-17 (transmembrane 17 domain-containing protein): (Nematoda Life Stage, in situ reporter) PMID:26392567
- tmem-231 (Transmembrane protein 231): (Nematoda Life Stage, in situ reporter) PMID:25869670
- tub-1 (Tubby protein homolog 1): (Nematoda Life Stage, in situ reporter) PMID:22683808
- wdr-31 (WD_REPEATS_REGION domain-containing protein): (Nematoda Life Stage, in situ reporter) PMID:37208194
- xbx-1 (Cytoplasmic dynein 2 light intermediate chain 1): (Nematoda Life Stage, in situ reporter) PMID:22683808
- xbx-3 (X-BoX promoter element regulated): (Nematoda Life Stage, in situ reporter) PMID:22683808
- xbx-4 (DUF3719 domain-containing protein): (Nematoda Life Stage, in situ reporter) PMID:22683808; (Nematoda Life Stage, in situ reporter) PMID:34731674
- xbx-5 (X-BoX promoter element regulated): (Nematoda Life Stage, in situ reporter) PMID:22683808
- xbx-6 (Protein lifeguard 1-like): (Nematoda Life Stage, in situ reporter) PMID:22683808
- xbx-9 (XK-related protein): (L3 larva Ce, in situ reporter) PMID:29301909; (Nematoda Life Stage, in situ reporter) PMID:22683808
- yap-1 (Yes-associated protein homolog 1): (Nematoda Life Stage, in situ reporter) PMID:27930654

Structure: ciliated neuron
neuron type, neurons that have ciliated nerve endings.
Identifier: WBbt:0006816
Parent terms: is a neuron
Child terms with annotated genes: AQR (69); PVR (47); PQR (103); inner labial neuron (174); HO neuron (34); CEP (70); CEM (35); amphid neuron (921); phasmid neuron (331); outer labial neuron (134); BAG (85); FLP (68); URX (83); SPV (8); deirid neuron (93); ray neuron (69); SPD (7); PCA (5); PHD (1)
